# hsa-miR-4463

Organism: Homo sapiens
Source: Harmonizome dataset TargetScan Predicted Conserved microRNA Targets
Set type: microRNA
Association: target gene-microRNA associations predicted using conserved miRNA seed sequences
Measurement: association by computational motif search

Genes (120):
- ZNF785 (zinc finger protein 785)
- BRINP3 (BMP/retinoic acid inducible neural specific 3)
- DEUP1 (deuterosome assembly protein 1)
- NME7 (NME/NM23 family member 7)
- KLF12 (KLF transcription factor 12)
- AMOT (angiomotin)
- TNIK (TRAF2 and NCK interacting kinase)
- GNAO1 (G protein subunit alpha o1)
- SLC39A10 (solute carrier family 39 member 10)
- RBM43 (RNA binding motif protein 43)
- NAV2 (neuron navigator 2)
- SPATS2 (spermatogenesis associated serine rich 2)
- FAT1 (FAT atypical cadherin 1)
- NRG3 (neuregulin 3)
- GREB1 (growth regulating estrogen receptor binding 1)
- CDKN2D (cyclin dependent kinase inhibitor 2D)
- LMX1A (LIM homeobox transcription factor 1 alpha)
- ADCY1 (adenylate cyclase 1)
- USP31 (ubiquitin specific peptidase 31)
- SNX13 (sorting nexin 13)
- BMP8A (bone morphogenetic protein 8a)
- DDX17 (DEAD-box helicase 17)
- ZKSCAN1 (zinc finger with KRAB and SCAN domains 1)
- IER5 (immediate early response 5)
- DENND4C (DENN domain containing 4C)
- AZIN2 (antizyme inhibitor 2)
- PRKAB2 (protein kinase AMP-activated non-catalytic subunit beta 2)
- DLST (dihydrolipoamide S-succinyltransferase)
- ST8SIA2 (ST8 alpha-N-acetyl-neuraminide alpha-2,8-sialyltransferase 2)
- DENND5B (DENN domain containing 5B)
- ARID2 (AT-rich interaction domain 2)
- CPEB2 (cytoplasmic polyadenylation element binding protein 2)
- CANX (calnexin)
- CNOT2 (CCR4-NOT transcription complex subunit 2)
- BCAS1 (brain enriched myelin associated protein 1)
- CHD3 (chromodomain helicase DNA binding protein 3)
- IDE (insulin degrading enzyme)
- EXO5 (exonuclease 5)
- WDR48 (WD repeat domain 48)
- CREBRF (CREB3 regulatory factor)
- RNF167 (ring finger protein 167)
- C1orf122 (chromosome 1 open reading frame 122)
- FLRT3 (fibronectin leucine rich transmembrane protein 3)
- DLL1 (delta like canonical Notch ligand 1)
- SMIM12 (small integral membrane protein 12)
- FXR1 (FMR1 autosomal homolog 1)
- SETBP1 (SET binding protein 1)
- GOLGA1 (golgin A1)
- PURB (purine rich element binding protein B)
- SEPTIN3 (septin 3)
- PDE3B (phosphodiesterase 3B)
- GNPTAB (N-acetylglucosamine-1-phosphate transferase subunits alpha and beta)
- PTBP1 (polypyrimidine tract binding protein 1)
- JPH1 (junctophilin 1)
- PPIP5K1 (diphosphoinositol pentakisphosphate kinase 1)
- CHST1 (carbohydrate sulfotransferase 1)
- VCF1 (VCP nuclear cofactor family member 1)
- GOSR1 (golgi SNAP receptor complex member 1)
- PATZ1 (POZ/BTB and AT hook containing zinc finger 1)
- TRA2B (transformer 2 beta homolog)
- IQSEC2 (IQ motif and Sec7 domain ArfGEF 2)
- FAM131B (family with sequence similarity 131 member B)
- ARHGAP23 (Rho GTPase activating protein 23)
- PPP1R10 (protein phosphatase 1 regulatory subunit 10)
- RPRD2 (regulation of nuclear pre-mRNA domain containing 2)
- TRIM33 (tripartite motif containing 33)
- ABCB9 (ATP binding cassette subfamily B member 9)
- PPFIA1 (PPFI scaffold protein A1)
- FBXO46 (F-box protein 46)
- FOXP2 (forkhead box P2)
- NUCKS1 (nuclear casein kinase and cyclin dependent kinase substrate 1)
- PFN2 (profilin 2)
- PTGER3 (prostaglandin E receptor 3)
- G3BP2 (G3BP stress granule assembly factor 2)
- KPRP (keratinocyte proline rich protein)
- ZHX3 (zinc fingers and homeoboxes 3)
- ZNF362 (zinc finger protein 362)
- HNRNPA2B1 (heterogeneous nuclear ribonucleoprotein A2/B1)
- MGME1 (mitochondrial genome maintenance exonuclease 1)
- HK2 (hexokinase 2)
- COMMD3-BMI1 (COMMD3-BMI1 readthrough)
- BMI1 (BMI1 proto-oncogene, polycomb ring finger)
- PCDH7 (protocadherin 7)
- TANC2 (tetratricopeptide repeat, ankyrin repeat and coiled-coil containing 2)
- PLXNA4 (plexin A4)
- SEMA5A (semaphorin 5A)
- CSNK1D (casein kinase 1 delta)
- PTPRS (protein tyrosine phosphatase receptor type S)
- TMEM178B (transmembrane protein 178B)
- TTC17 (tetratricopeptide repeat domain 17)
- CALCR (calcitonin receptor)
- FGF1 (fibroblast growth factor 1)
- BRPF1 (bromodomain and PHD finger containing 1)
- ZFAND5 (zinc finger AN1-type containing 5)
- GAREM1 (GRB2 associated regulator of MAPK1 subtype 1)
- GINS4 (GINS complex subunit 4)
- POU4F1 (POU class 4 homeobox 1)
- IL10RA (interleukin 10 receptor subunit alpha)
- YTHDF3 (YTH N6-methyladenosine RNA binding protein F3)
- IFT70A (intraflagellar transport 70A)
- RANBP17 (RAN binding protein 17)
- CAMK2N2 (calcium/calmodulin dependent protein kinase II inhibitor 2)
- SHANK3 (SH3 and multiple ankyrin repeat domains 3)
- COL26A1 (collagen type XXVI alpha 1 chain)
- CYTH3 (cytohesin 3)
- SELENON (selenoprotein N)
- STXBP4 (syntaxin binding protein 4)
- MAF (MAF bZIP transcription factor)
- FZD4 (frizzled class receptor 4)
- ARRB1 (arrestin beta 1)
- NAV3 (neuron navigator 3)
- KDM5A (lysine demethylase 5A)
- SRRM4 (serine/arginine repetitive matrix 4)
- NUFIP2 (nuclear FMR1 interacting protein 2)
- ESRRG (estrogen related receptor gamma)
- ANKRD52 (ankyrin repeat domain 52)
- ZNF512B (zinc finger protein 512B)
- ONECUT2 (one cut homeobox 2)
- PRKAA2 (protein kinase AMP-activated catalytic subunit alpha 2)
- INSR (insulin receptor)

Link: http://www.targetscan.org/cgi-bin/targetscan/vert_70/targetscan.cgi?mirg=hsa-miR-4463
